# Affective Symptoms

Organism: Homo sapiens
Source: Harmonizome dataset DisGeNET Gene-Phenotype Associations
Set type: phenotype
Association: gene-phenotype associations curated from genetic association studies
Measurement: genetic association by data aggregation from genome-wide association and other genetic association studies

Genes (22):
- MCIDAS (multiciliate differentiation and DNA synthesis associated cell cycle protein)
- ACE (angiotensin I converting enzyme)
- CTLA4 (cytotoxic T-lymphocyte associated protein 4)
- CRP (C-reactive protein)
- PCDH19 (protocadherin 19)
- CD28 (CD28 molecule)
- OPN1SW (opsin 1, short wave sensitive)
- KCNK5 (potassium two pore domain channel subfamily K member 5)
- SLC6A3 (solute carrier family 6 member 3)
- FKBP5 (FKBP prolyl isomerase 5)
- TACR1 (tachykinin receptor 1)
- TRIM32 (tripartite motif containing 32)
- OXTR (oxytocin receptor)
- EBI3 (Epstein-Barr virus induced 3)
- APOE (apolipoprotein E)
- KCNK3 (potassium two pore domain channel subfamily K member 3)
- SLC6A4 (solute carrier family 6 member 4)
- FTO (FTO alpha-ketoglutarate dependent dioxygenase)
- COMT (catechol-O-methyltransferase)
- PRKG2 (protein kinase cGMP-dependent 2)
- BDNF (brain derived neurotrophic factor)
- HTR1A (5-hydroxytryptamine receptor 1A)

Link: https://www.disgenet.org/browser/0/1/0/C0001726
